Organism: Homo sapiens
Source: ChEA3 tissue library, colon
Content: genes co-expressed with the factor in samples of this tissue

Co-expressed genes (300):
DPH7, PRKRIP1, TRMT1, GET4, CACTIN, DDX56, RRP12, UBE2I, RPUSD1, CHTF18, TELO2, KRT10, PRR7, PELP1, TEDC1, CWC25, MIIP, PASK, DOHH, ARID5A, GNL1, MEN1, DDX39A, SERTAD1, DCAF15,
RRP1, CMTM8, UBE2G2, ANKRD54, TRMT2A, B3GAT3, HMCES, ADM5, WRAP53, PPP1R2C, STUB1, TARBP2, NPRL2, SIVA1, RBM22, DUS3L, RSAD1, ELK1, BCL2L12, DRAP1, POLD2, E4F1, JMJD8, MAPKAPK3, KRI1,
OAZ1, IFITM5, CPSF4, PISD, DGCR6L, TSSC4, TBL3, GRB2, CEP131, RANGRF, WDR18, MZT2B, TSPYL2, DHX16, ATXN7L2, PPP4C, POLR2E, SNAPC2, SPOUT1, NFKB2, MAD2L2, PRPF19, DAGLB, TBCB, ZNF692,
NFKBIE, CPSF7, NDOR1, SGTA, UNKL, PIAS4, BHLHA15, GADD45GIP1, CMTM7, TRABD, CCDC86, DEDD2, EIF4A3, HARS1, VCPKMT, FCHSD1, RIN1, EHD1, SLC75A1, RPS5, DYNC2I2, IFRD2, NSUN5, GPATCH3, SNU13,
SLCO4A1, TRMT61A, SURF1, ZFPM1, CDK9, SNRPG, HAPLN3, WDR91, CACNA1I, ANTKMT, NCDN, CHERP, TMEM185B, PPOX, DPM2, BBLN, IER5L, UBE2J2, XRCC3, CFAP20, PPAN, GTF3C5, SNAPC4, AARSD1, RHBDD2,
CTLA4, PSMC4, NEIL2, RHEB, TKT, BID, RELT, THOP1, NOP2, METTL26, RPLP1, ACD, BATF, MED25, NOLC1, DDX49, SPATA2L, CD52, PSMD2, RNASEH2C, MCAT, HTRA2, ELL, LONP1, RGS10,
HNRNPC, EIF5A, RP11-326C3.4, MRPL52, IFFO2, DNAJB2, SBDSP1, PKMYT1, RRM2, SLC25A22, SMPD4, NGDN, LRWD1, LSM7, NHP2, NFKBIB, SELENOH, TTC4, SNX8, BLVRA, THOC6, ADISSP, ZNF473, EWSR1, UBA52,
PRPS1, KIF22, USP36, SF3A2, LIG1, ODF2, PPAN-P2RY11, SNRPC, MRPL12, MAP3K8, CCDC137, PES1, YDJC, C6orf52, KPTN, MAP2K3, TGM1, CARINH, STOML2, IL27RA, ZNF428, DOK1, RPL38, SH2B2, SUPT5H,
PSMD8, DCUN1D5, MAD1L1, TMEM86B, KLHL18, P2RY11, MCUB, MZT2A, ZBTB17, TP73, TRAIP, TRIAP1, JPT1, YARS2, RNF216, NAA16, TRPM2, MACROD1, TPGS1, RNPS1, SNRPA, CEBPB, SUPT7L, SCAF1, SNRNP40,
PRPF31, RPL36, BORCS8-MEF2B, ZNF593, TJAP1, RHBDF2, MIF, UBQLN4, BCS1L, MYBBP1A, SURF2, BRMS1, NELFA, DENND6B, SLC10A3, TMEM161A, PAXX, MFSD12, PAM16, IMPDH1, FANCG, JOSD2, CARD19, AC093838.4, POLD1,
TACC3, SF3B5, TRMT112, PAPSS1, INO80B, IGFLR1, STIP1, STAC3, ZNF296, KCTD13, HAGHL, NUFIP1, NELFE, S100A13, PRR5, SPSB3, DHX34, BABAM1, NRF1, ALKBH1, MAP1S, TOP3A, NIP7, NOB1, CDH24,
C10orf55, ARHGAP19, AP2S1, ABCB8, UBALD1, STK11IP, FOXD4, TUSC2, CLASRP, TWF2, NOC4L, BICDL1, RPS19, POLR2F, GTPBP3, ASIC3, UNC119, POLR3E, HMBS, NOSIP, TK1, KLC2, EIF4EBP1, PRDM12, ADRM1

Transcription factor: PBX4 (PBX homeobox 4)
